Organism: Homo sapiens
Source: Probes & Drugs

Targets (6):
- CYP2C19 (cytochrome P450 family 2 subfamily C member 19): biochemical pActivity 4.35
- CYP3A4 (cytochrome P450 family 3 subfamily A member 4): biochemical pActivity 4.41
- F2 (coagulation factor II, thrombin): biochemical pActivity 5.64
- CYP2C9 (cytochrome P450 family 2 subfamily C member 9): biochemical pActivity 4.37
- PLAT (plasminogen activator, tissue type): biochemical pActivity 6.18
- F10 (coagulation factor X): biochemical pActivity 8.1

Compound: BMS-344577
